# NONHSAG050915

Organism: Homo sapiens
Source: miEAA, NPInter mature

microRNAs (2):
hsa-miR-485-3p, hsa-miR-6884-5p
